Curated Gene Ontology annotations of one organism
Evidence codes: ISS sequence or structural similarity

sarcoplasm (cellular component, GO:0016528)
- mb (Myoglobin): located in, ISS

removal of superoxide radicals (biological process, GO:0019430)
- mb: involved in, ISS

nitrite reductase activity (molecular function, GO:0098809)
- mb: enables, ISS

oxygen carrier activity (molecular function, GO:0005344)
- mb: enables, ISS

peroxidase activity (molecular function, GO:0004601)
- mb: enables, ISS

Organism: Hemitriakis japanica
